Organism: Gallus gallus
Source: Gene Ontology annotations
Aspect: biological process
Evidence codes: IBA biological aspect of ancestor; IEA electronic annotation; ISS sequence or structural similarity

Genes annotated directly (5):
- ATM (ATM serine/threonine kinase): involved in, IBA; IEA
- HSF1 (heat shock transcription factor 1): involved in, IEA; ISS
- TMEM109 (transmembrane protein 109): involved in, IEA; IBA
- XRCC6 (X-ray repair cross complementing 6): involved in, ISS
- YAP1 (Yes associated protein 1): involved in, IEA; ISS

Genes annotated directly: involved in, IEA (5):
WRN XRCC5 ATR HRAS MDM2

GO term: cellular response to gamma radiation
Any process that results in a change in state or activity of a cell (in terms of movement, secretion, enzyme production, gene expression, etc.) as a result of a gamma radiation stimulus. Gamma radiation is a form of electromagnetic radiation (EMR) or light emission of a specific frequency produced from sub-atomic particle interaction, such as electron-positron annihilation and radioactive decay. Gamma rays are generally characterized as EMR having the highest frequency and energy, and also the shortest wavelength, within the electromagnetic radiation spectrum.
Identifier: GO:0071480
Parent terms: is a response to gamma radiation; is a cellular response to ionizing radiation
